Disease: pricking of skin
Species: Homo sapiens
Database: DisGeNET, all sources
UMLS: C0476227
Class: Sign or Symptom

Score below 0.1, mostly text-mined (65):
AGXT, CD14, FEV, FLG, IL5, CD63, IL13, TNF, SLCO6A1, GSTK1, ACR, ADA, ADCY9, CD6, CD38, CRP, CTAA1, GATA3, HLA-DPB1, HLA-DQA1, HLA-DRB1, IGHG2, IL1A, IL2RA, IL4,
IL17A, IL18, ISG20, LALBA, LNPEP, NOS3, NRL, SERPINB6, SERPINF2, PSMC6, SFTPD, SNAP25, TRA, TRBV20OR9-2, TPO, SUPT3H, CDKL1, HACD1, CAP1, SORBS1, SPINK5, BRD4, CDK20, TRAV29DV5, TRAJ60,
TRAC, IL22, SPTLC3, EMSY, IL33, RBM45, LINC01193, NUP43, MIRLET7E, MIR155, MIR205, SFTPA1, SFTPA2, LOC102723971, H3P30
